# Microscopic Hematuria

Organism: Homo sapiens
Source: Harmonizome dataset DisGeNET Gene-Phenotype Associations
Set type: phenotype
Association: gene-phenotype associations curated from genetic association studies
Measurement: genetic association by data aggregation from genome-wide association and other genetic association studies

Microscopic hematuria detected by dipstick or microscopic examination of the urine. (Human Phenotype Ontology, HP_0002907)

Genes (14):
- LMX1B (LIM homeobox transcription factor 1 beta)
- CTNS (cystinosin, lysosomal cystine transporter)
- COL4A3 (collagen type IV alpha 3 chain)
- FN1 (fibronectin 1)
- NUP85 (nucleoporin 85)
- KCNE5 (potassium voltage-gated channel subfamily E regulatory subunit 5)
- ACSL4 (acyl-CoA synthetase long chain family member 4)
- COL4A5 (collagen type IV alpha 5 chain)
- LMNB2 (lamin B2)
- F2 (coagulation factor II, thrombin)
- LPIN2 (lipin 2)
- ADAMTS13 (ADAM metallopeptidase with thrombospondin type 1 motif 13)
- CLCN5 (Cl-/H+ antiporter 5)
- AMMECR1 (AMMECR nuclear protein 1)

Link: https://www.disgenet.org/browser/0/1/0/C0239937
